# regulation of keratinocyte proliferation

Organism: Homo sapiens
Source: Harmonizome dataset GO Biological Process Annotations
Set type: biological process
Association: gene-biological process associations from curated gene annotations
Measurement: association by literature curation

Any process that modulates the rate, frequency or extent of keratinocyte proliferation. Keratinocyte proliferation is the multiplication or reproduction of keratinocytes, resulting in the expansion of a cell population. (Gene Ontology, GO_0010837)

Genes (26):
BCL11B, CASK, CD109, CDH3, CTSV, EFNB2, FGF10, FGF7, INTU, KDF1, KLF9, MED1, OVOL2, PRKD1, PTPRK, REG3A, REG3G, SFN, SLURP1, SNAI2, SRSF6, STXBP4, TP63, TWIST2, VDR,
YAP1

Link: http://amigo.geneontology.org/amigo/term/GO:0010837
